# histone mRNA catabolic process (GO:0071044)

Organism: Drosophila melanogaster
Source: FlyEnrichr library GO Biological Process GeneRIF
Set type: genes linked to the term through PubMed papers that mention both

Genes (9):
- CecA1 (Cecropin A1)
- cuff (cutoff)
- His1:CG31617 (histone H1)
- mle (maleless)
- Nlp (Nucleoplasmin)
- pum (pumilio)
- Su(var)205 (Suppressor of variegation 205)
- Tis11 (Tis11 zinc finger protein)
- wge (winged eye)
